chitin-based embryonic cuticle biosynthetic process (GO:0008362)
Drosophila melanogaster, FlyEnrichr library GO Biological Process 2018

Set type: genes annotated to a Gene Ontology biological process

Genes (20):
Akt Apc2 Cht2 cora dib dpy ecd EcR fray gammaCOP Gasp grh kkv knk mmy obst-A pio pot puc rtv
